RASGRP3 (Homo sapiens): relations recorded in curated interaction databases

RASGRP3 interacts with APP (BioGRID) [PMID 21832049]; DGKI (BioGRID) [PMID 15894621]; DYNLL2 (IntAct/BioGRID) [PMID 25416956]; GET1 (IntAct/BioGRID) [PMID 32296183]; HRAS (BioGRID) [PMID 11221888]; HSD17B11 (IntAct/BioGRID) [PMID 32296183]; PIK3CA (BioGRID) [PMID 15213298]; PRKACA (BioGRID) [PMID 15213298]; PRKCB (BIND/BioGRID/HPRD) [PMID 12730099, 15213298]; PRKCD (BioGRID/HPRD) [PMID 15213298]; PRKCE (BioGRID) [PMID 15213298]; PRKCQ (BIND/BioGRID/HPRD) [PMID 12730099]; SULT1C2 (IntAct/BioGRID) [PMID 21988832]; YWHAQ (IntAct/BioGRID) [PMID 17353931].